Organism: Homo sapiens
Source: Enrichr library PFOCR Pathways 2023
Set type: genes read from a pathway figure of a published paper
Resource: https://pfocr.wikipathways.org/

Genes (9):
EDA2R, TRAF6, EDAR, UBC, FURIN, EDA, TAB1, CYLD, TAB2

Gene set: PMC4731439 F2
Study: PMC4731439
